Familial Hypophosphatemic Rickets
Homo sapiens, Rat Genome Database disease ontology annotations

A hereditary disorder characterized by HYPOPHOSPHATEMIA; RICKETS; OSTEOMALACIA; renal defects in phosphate reabsorption and vitamin D metabolism; and growth retardation. Autosomal and X-linked dominant and recessive variants have been reported.

Identifier: DOID:9007505
Synonyms: hereditary hypophosphatemic rickets; hereditary vitamin D resistant rickets; HPDR; HYP
Parent terms: is a Hypophosphatemic Rickets; is a Familial Hypophosphatemia
Child terms with annotated genes: X-linked hypophosphatemic rickets (4); hereditary hypophosphatemic rickets with hypercalciuria (3); autosomal dominant hypophosphatemic rickets (1); autosomal recessive hypophosphatemic rickets (2); X-linked recessive hypophosphatemic rickets (1)
Evidence codes: EXP inferred from experiment; IAGP association of genotype and phenotype

Genes annotated directly (3):
- CLCN5 (Cl-/H+ antiporter 5): EXP from CTD
- VDR (vitamin D receptor): IAGP from ClinVar PMID:21168462; IAGP from ClinVar PMID:22145479; IAGP from ClinVar PMID:24859502; 1 more
- PHEX (phosphate regulating endopeptidase X-linked): EXP from CTD PMID:11414762

Further genes annotated to more specific terms (8):
BGLAP, DMP1, ENPP1, FAM20C, FGF23, PTH, SLC34A1, SLC34A3
